Organism: Homo sapiens
Source: Harmonizome dataset HMDB Metabolites of Enzymes
Set type: metabolite
Association: protein-metabolite associations by manual literature curation
Measurement: association by literature curation

Genes (77):
ABCB4, APOA5, ARFGAP1, ATP10A, ATP10B, ATP10D, ATP11A, ATP11B, ATP11C, ATP8A1, ATP8A2, ATP8B1, ATP8B2, ATP8B3, ATP8B4, ATP9A, BDH1, CEPT1, CHKA, CHPT1, CLC, LCAT, LPCAT1, LPCAT2, LPCAT3,
LRAT, LYPLA1, LYPLA2, MOGAT2, PCTP, PCYT1A, PCYT1B, PEBP1, PEBP4, PEMT, PITPNA, PITPNB, PITPNM1, PITPNM2, PITPNM3, PLA2G10, PLA2G12A, PLA2G12B, PLA2G15, PLA2G1B, PLA2G2A, PLA2G2C, PLA2G2D, PLA2G2E, PLA2G2F,
PLA2G3, PLA2G4A, PLA2G4B, PLA2G4C, PLA2G4D, PLA2G4E, PLA2G4F, PLA2G5, PLA2G6, PLB1, PLCD3, PLD1, PLD2, PLD3, PLD4, PLD6, PLSCR1, PLSCR2, PLSCR3, PLSCR4, PLSCR5, PLTP, PNPLA6, PTDSS1, SCGB1A1,
SGMS1, SGMS2

Gene list: PC(18:4(6Z,9Z,12Z,15Z)/18:0)
Link: http://www.hmdb.ca/metabolites/HMDB08234
